Transcription factor: HBP1 (HMG-box transcription factor 1)
Species: Homo sapiens
Database: ChEA3 tissue library, hematopoietic
Content: genes co-expressed with the factor in samples of this tissue

Co-expressed genes (300):
FAM3D RASL10A RP11-767L7.1 RP11-162P23.2 GAPDHP42 RIC1 VN1R84P ATP5F1AP8 CBX5P1 CD79B TTC9B OSGEP RP11-360D2.2 AP1B1P1 RBM26 MBNL2 TCP1 KCNA10 VSIG10 MRPL44 PKD2 RP11-651P23.2 PCF11 RP11-526D8.11 TMPRSS3
GARIN2 ZNF34 BCRP2 PGAM1P5 PSMA6P2 PHTF2 PABPC1P1 ADCK2 OR7E96P LRP5L RP11-549B18.3 HERC2P9 LPCAT4 ADRA1A GRAPL BMS1P16 RPL35AP15 RPL26P3 YWHAZ RP11-545E8.1 BBX LCN1 TMEM140 RP11-17M15.2 RP11-347C12.3
GRAP XAGE5 IFTAP ENPP7P7 GTF2A2 LONRF2 RGPD4 RP4-593M8.1 TRA2A HIGD1AP10 OR7E157P UGDH GIMAP3P NUDT14 GABPB1 AC024082.4 RP11-182I10.2 FNDC3CP RP11-405A12.1 MSLNL GRK7 FER1L4 RP11-137N23.1 POLR2B FBXL13
CYP2G1P RP11-690D19.4 AC016727.3 RGPD3 B3GALT5 SHROOM4 CALHM6 PNMA8A SEPTIN4 RPS27P5 EAPP GTF2IP11 ZNF10 TMED4 RSPH10B RP11-258C19.4 CD74 PSMD7P1 RSPH10B2 PGM2L1 RP11-430C1.2 ACTG1P12 TACR3 TMPRSS11B JMJD1C
DARS1 ZNF366 KBTBD8 NPIPB15 SLC1A2 RP11-322E11.1 GBP7 EPG5 RPS6P20 ZNF484 AC013474.4 IFIH1 AL078584.1 RP11-449H3.3 LMBRD1 BCRP3 SLC67A2 RAX2 FNIP1 SLC29A4 ABCA1 NDUFV2 IQCF3 RB1 DNAJC25
MAPK13 SLC5A1 MRE11 GPR83 BSND CPEB2 KL RP11-136G2.1 TMTC3 BCL10 PKD2L2 PLXNA3 RPL21P122 TDRD3 NEK5 FBXO27 RP11-333E13.2 GALNT17 IQCK RP1-223H12.5 DHRS2 MOBP LL22NC03-80A10.6 RP5-1174J21.2 SUB1P4
RP11-591L14.1 NUS1P3 RP11-446P9.1 FAM220BP ZBTB21 CELA3B ZNF19 VASH2 PRKAG3 SNX21 AC092106.1 ZRANB3 RP11-701I24.1 PWP1 GCNT7 PPP2R1B MUC16 VPS11 HMGB1P13 VPS50 SANBR RP11-492D6.3 C4BPA EDEM1 ALDH2
BRICD5 LPIN2 AC100821.1 TOR1AIP2 ZNF542P RP11-56L13.6 RP1-283E3.4 BOLA2 TEX22 MYH7B LARP7P2 PEX13 CLEC4M TIPE1 CYP3A43 AP005901.1 TCF23 RP1-179N16.3 STON1 LGSN LRRD1 TAS2R64P GPR12 EIF4A2P4 CSMD3
HMCN2 RPL13P4 CTD-2122P11.1 IGHMBP2 AKR1D1 SNAP23 TPT1P6 RERG DDX25 SAMD9 EIF1B MRFAP1L1 AC006028.11 NMT2 FRYL RP13-1056D16.2 DAND5 AC069542.1 CHCHD4P4 RGPD6 PHYHD1 SOX13 ZNF624 CALCRL WTAP
DOP1B SLC68A1 CFAP418 RP11-91P24.3 TCP1P1 RP11-319C21.1 MAN1C1 HRH4 CEP164P1 DENND2C NPAT TAF9BP1 AMER2 TRBV7-1 AK3P3 MAS1 ZBTB6 RNF111 UGT2A1 ASGR1 MGC2752 SLC28A2 BAD RP11-15G8.1 FUT9
AC017104.4 NKX6-3 TACC1 ARMCX5 DACT3 AGMAT EEF1A1P41 RP11-16E23.4 DYNC1I1 RPL7P11 UBE2F LINS1 CLCF1 RPL5P26 BOLA2B FANCD2OS NANOG RPL3P2 NDST4 TRMT44 PLEKHA4 MOGAT3 TMEM191C RP11-120J4.1 SLC47A2
UBE2J1 LRRC19 RP11-367H5.8 AC004074.4 CCDC27 MORN3 ZNF345 CCDC157 MIER2 SAMD5 RPL18AP15 CTD-2158P22.4 RP11-253E3.1 ZNF774 NKD1 BCO2 RP11-134K1.2 RP11-266L9.1 RFK ATL2 LUZP2 CALCOCO2 AC010677.5 CERT1 RP11-151H2.1
